388 min post first-cleavage Ce
Caenorhabditis elegans, WormBase development annotations

The time period encompassing the 388th minute post first cleavage at 20 Centigrade with respect to Sulston's lineage tree.

Identifier: WBls:0000499
Parent terms: is a occurrent; is a C. elegans life stage occurring during bean embryo; part of bean embryo Ce

Genes expressed at this stage: WBPaper00040986 (56):
- saeg-2 (Suppressor of activated egl-4 protein 2)
- egl-27 (Egg-laying defective protein 27;GATA-type domain-containing protein)
- nhr-25 (Nuclear hormone receptor family member nhr-25)
- ama-1 (DNA-directed RNA polymerase II subunit RPB1)
- moe-3 (CCCH-type zinc finger protein moe-3)
- nhr-68 (NR LBD domain-containing protein;Nuclear hormone receptor family member nhr-68)
- ceh-6 (Homeobox protein ceh-6)
- ttx-3 (LIM/homeobox protein ttx-3)
- ges-1 (Gut esterase 1)
- alr-1 (Homeobox ARX homolog alr-1)
- sup-37 (C2H2-type domain-containing protein)
- fkh-4 (Forkhead box protein fkh-4)
- unc-130 (Forkhead box protein unc-130)
- zip-8 (bZIP transcription factor 8)
- mab-5 (Homeobox protein mab-5)
- eor-1 (C2H2-type domain-containing protein;Zinc finger protein)
- ceh-21 (Homeobox protein ceh-21)
- lin-26 (Transcription factor lin-26)
- glp-1 (glp-1/Notch intracellular domain)
- pha-4 (Defective pharyngeal development protein 4)
- elt-1 (GATA-type domain-containing protein;Transcription factor elt-1)
- cdc-5L (Cell division cycle 5-like protein)
- dsl-1 (Delta-like protein dsl-1)
- sdz-28 (BTB domain-containing protein)
- R144.3 (C2H2-type domain-containing protein)
- attf-4 (AT hook-containing protein attf-4)
- C50F7.5 (Basic proline-rich protein)
- nhr-49 (NR LBD domain-containing protein;Nuclear hormone receptor family member nhr-49)
- tbx-8 (T-box transcription factor tbx-8)
- die-1 (C2H2-type domain-containing protein)
- pal-1 (Homeobox protein pal-1)
- tps-2 (Alpha,alpha-trehalose-phosphate synthase;Trehalose-6-phosphate phosphatase C-terminal domain-containing protein)
- lin-39 (Homeobox protein lin-39)
- ceh-16 (Homeobox protein engrailed-like ceh-16)
- ceh-41 (Homeobox domain-containing protein)
- madf-10 (MADF domain-containing protein)
- swsn-7 (ARID domain-containing protein;SWI/SNF chromatin remodeling complex subunit swsn-7)
- rad-54.L2 (Helicase ARIP4;Helicase ATP-binding domain-containing protein)
- rbm-26 (C3H1-type domain-containing protein;RRM domain-containing protein)
- ceh-43 (Homeobox domain-containing protein;Homeobox protein ceh-43)
- C25D7.10 (TPT domain-containing protein)
- mnm-2 (Zinc finger protein mnm-2)
- nhr-171 (Nuclear receptor domain-containing protein)
- lsy-27 (Zinc finger protein lsy-27)
- nfyb-1 (Nuclear transcription factor Y subunit nfyb-1)
- myrf-2 (Myelin regulatory factor homolog 2, N-terminal)
- nhr-23 (Nuclear hormone receptor family member nhr-23)
- elt-6 (Transcription factor elt-6)
- egl-5 (Homeobox protein egl-5)
- F21D5.9 (C2H2-type domain-containing protein)
- gadr-1 (pseudo)
- dhhc-10 (Palmitoyltransferase)
- nhr-69 (Nuclear hormone receptor family member nhr-69)
- cnd-1 (Neurogenic differentiation factor 1)
- pgp-3 (Multidrug resistance protein pgp-3)
- cep-1 (Transcription factor cep-1)
